# oligosaccharide biosynthetic process

Organism: Bos taurus
Source: Gene Ontology annotations
Aspect: biological process
Evidence codes: IBA biological aspect of ancestor; IEA electronic annotation; ISS sequence or structural similarity

The chemical reactions and pathways resulting in the formation of oligosaccharides, molecules with between two and (about) 20 monosaccharide residues connected by glycosidic linkages.

Genes annotated directly (2):
- B4GALT1 (beta-1,4-galactosyltransferase 1): involved in, ISS; IEA
- ST6GALNAC1 (ST6 N-acetylgalactosaminide alpha-2,6-sialyltransferase 1): involved in, IBA

Genes annotated directly: involved in, IEA (4):
FUT9, MGAT2, MPDU1, ST3GAL4

Further genes annotated to more specific terms (1):
- LALBA (lactalbumin alpha)

Identifier: GO:0009312
Synonyms: oligosaccharide anabolism; oligosaccharide biosynthesis; oligosaccharide formation; oligosaccharide synthesis
Parent terms: is a oligosaccharide metabolic process; is a carbohydrate biosynthetic process
Child terms with annotated genes: disaccharide biosynthetic process (2)
